neurotransmitter receptor activity
Homo sapiens, Harmonizome dataset GO Molecular Function Annotations 2015

Combining with a neurotransmitter and transmitting the signal to initiate a change in cell activity. (Gene Ontology, GO_0030594)

Link: http://amigo.geneontology.org/amigo/term/GO:0030594
Set type: molecular function

Genes (73):
ANXA9, BRS3, CHRM1, CHRM2, CHRM3, CHRM4, CHRM5, CHRNA1, CHRNA2, CHRNA3, CHRNA4, CHRNA5, CHRNA6, CHRNB1, CHRNB2, CHRNB4, CHRNE, CHRNG, DRD1, DRD2, DRD3, DRD4, DRD5, GABRA2, GABRA3,
GABRA4, GABRA6, GABRG2, GALR1, GALR2, GALR3, GPR139, GPR143, GPR83, GRIN3B, GRPR, HCRTR1, HCRTR2, HRH2, KISS1R, MC2R, MCHR1, NMBR, NMUR1, NMUR2, NPBWR1, NPBWR2, NPFFR1, NPFFR2, NPSR1,
NPY1R, NPY2R, NPY5R, NTSR1, NTSR2, OPRM1, P2RY11, PRLHR, PROKR1, PROKR2, QRFPR, SORCS1, SORCS2, SORCS3, SSTR1, SSTR2, SSTR3, SSTR4, SSTR5, TACR1, TACR2, TACR3, TSPO
